# purine nucleobase catabolic process

Organism: Arabidopsis thaliana
Source: Gene Ontology annotations
Aspect: biological process
Evidence codes: IBA biological aspect of ancestor; IDA direct assay; IEA electronic annotation; IMP mutant phenotype; TAS traceable author statement

The chemical reactions and pathways resulting in the breakdown of purine nucleobases, one of the two classes of nitrogen-containing ring compounds found in DNA and RNA, which include adenine and guanine.

Genes annotated directly (6):
- AAH (allantoate amidohydrolase): acts upstream of or within, IDA PMID:19935661; IMP PMID:23940254 | involved in, IEA
- ALN (allantoinase): acts upstream of or within, IMP PMID:23940254 | involved in, IBA
- AT2G26230 (uricase / urate oxidase / nodulin 35): involved in, IBA
- UAH (ureidoglycolate amidohydrolase): acts upstream of or within, IDA PMID:19935661 | involved in, IEA
- UGLYAH (ureidoglycine aminohydrolase): acts upstream of or within, IDA PMID:19935661; IMP PMID:23940254 | involved in, IBA
- XDH1 (xanthine dehydrogenase 1): acts upstream of or within, TAS PMID:14726515; IMP PMID:18266920

Identifier: GO:0006145
Synonyms: purine base breakdown; purine base catabolic process; purine base catabolism; purine base degradation
Parent terms: is a purine nucleobase metabolic process; is a nucleobase catabolic process; is a purine-containing compound catabolic process
